orofaciodigital syndrome IV
Homo sapiens, Alliance of Genome Resources disease annotations

An orofaciodigital syndrome that is characterized by dysmorphic facies, the development of harmartomas of the tongue, polydactyly and limb dysplasia, has material basis in autosomal recessive inheritance of mutations in the TCTN3 gene.

Identifier: DOID:0060374
Synonyms: Baraitser-Burn syndrome; Mohr-Majewski Syndrome; OFD4; OFDS IV; OFD Syndrome, Baraitser-Burn Type; OFD syndrome with tibial defects
Parent terms: is a autosomal recessive disease; is a orofaciodigital syndrome
Evidence codes: IAGP association of genotype and phenotype

Associated genes (1):
- TCTN3 (tectonic family member 3): implicated, IAGP
